CAMK2D (calcium/calmodulin dependent protein kinase II delta)
Homo sapiens, KEA3, PhosD.All library

Content: substrates predicted by PhosD

Predicted substrates (332):
ABL1, ABL2, ABLIM1, ABLIM2, AFAP1, AKAP13, AKT1, AKT2, AKT3, ALK, AR, ARHGAP9, ARHGEF2, ARRB1, ARRB2, ASAP1, ASAP2, ATF1, ATF2, ATF3, AURKA, BIN1, BMX, BRAF, BTK,
BUB1B, CACNB2, CAMK1, CAMK2A, CAMK2B, CAMK2D, CAMK2G, CAMK4, CAMKK2, CAPN1, CAPN2, CAPN3, CBL, CD19, CD2AP, CD4, CDK1, CDK16, CDK2, CDK5, CDK6, CEACAM1, CEACAM3, CEACAM8, CEBPB,
CEBPD, CHUK, CILK1, CREB1, CREB3L1, CREB3L4, CREM, CRK, CRKL, CSK, CSNK1A1, CSNK2A1, CSNK2A2, CSRP3, CTTN, CUL1, CUL2, CUL3, CUL4B, CUL5, CYTH1, DAB2, DAPK1, DCC, DNM1,
DNM2, DYRK1A, DYRK1B, DYRK2, DYSF, ECT2, EEF2K, EGFR, ELK1, ENAH, EPOR, ERBB2, ERF, ESR1, ESR2, ESRRA, ESRRG, ETS1, EXOSC10, FCGR2B, FER, FGD1, FHL1, FHL2, FHL3,
FHL5, FLNA, FN1, FNDC3B, FOS, FOXO3, FRS2, FYN, GAB1, GAB2, GRB10, GRB2, GRK2, GSK3A, GSK3B, H1-1, H1-5, HDAC1, HDAC2, HDAC3, HDAC4, HDAC5, HDAC6, HDAC7, HDAC8,
HDAC9, HNF4A, HNF4G, HSF1, HSF2, HSF4, IFNAR1, IFNGR2, IGF1R, IKBKB, IL3RA, IL6ST, INPP5D, INSR, IRAK1, IRF2, IRS1, ITCH, ITGB4, ITK, JDP2, JUN, JUND, KCNJ12, KCNJ4,
KCNJ8, KDR, KSR1, KSR2, LCK, LIFR, LIMA1, LIMK1, LIMS1, LRRK2, LYN, MAFA, MAFG, MAP2K1, MAP2K2, MAP2K4, MAP3K1, MAP3K10, MAP3K3, MAPK1, MAPK12, MAPK14, MAPK3, MAPK8, MAPK9,
MAPKAPK2, MAPKAPK5, MARK3, MAST2, MET, METAP2, MICAL1, MKNK1, MKNK2, MLKL, MPRIP, MTOR, MYBPC1, MYBPC2, MYBPC3, MYBPH, MYCBP2, MYLK, MYOM1, MYPN, NCF4, NEB, NEFL, NEK2, NEK9,
NEO1, NFATC1, NFATC2, NFE2L2, NFKB1, NFKB2, NOXA1, NR1H2, NR1H3, NR1I3, NR2C1, NR2C2, NR3C1, NR4A1, NR5A1, NR5A2, NTRK3, NUMB, NXPE4, OBSL1, OSBP2, PACSIN3, PAK1, PAK2, PAN2,
PAX9, PDLIM1, PDPK1, PECAM1, PGR, PIK3CA, PIK3CB, PIM1, PKN1, PLA2G4A, PLCB1, PLD2, PLK1, PLK3, PPARD, PPARG, PRKACA, PRKACB, PRKACG, PRKCA, PRKCB, PRKCD, PRKCE, PRKCQ, PRKCZ,
PRKDC, PRPH, PTK2, PTK2B, PTPN11, PTPN13, PTPN21, PTPN6, PTPRB, PXN, RAF1, RANBP2, RARA, RARG, RASGRP3, RELA, RET, REV3L, RFX5, RFX6, RIPK1, RIPK2, RIPK3, ROCK1, RPA2,
RPS6KA1, RPS6KA2, RPS6KA3, RPS6KA4, RPS6KB1, RXRA, RXRB, RXRG, RYK, SH2D1A, SH2D3C, SH3GL1, SH3GL3, SH3GLB1, SH3PXD2A, SH3YL1, SHANK2, SHANK3, SHC1, SIK1, SMARCC1, SMURF1, SMURF2, SORBS3, SOS1,
SPI1, SPTAN1, SPTBN1, SRC, SRPK1, SRPK2, STAT1, STAT3, STAT5A, STAT5B, STK11, SYK, TEC, THRA, TIAM1, TICAM1, TJP1, TNIK, TNK2, TRIOBP, TRIP10, TTN, VASP, VAV1, VAV2,
VCAM1, VDR, VIM, WAS, WASL, XBP1, ZAP70
